Gene list: Spry regulation of FGF signaling
Species: Homo sapiens
Database: Harmonizome dataset Reactome Pathways 2024
Link: https://reactome.org/PathwayBrowser/#/R-HSA-1295596
Set type: pathway
Association: protein-pathway associations from curated pathways
Measurement: association by literature curation

Genes (16):
BRAF, CBL, GRB2, MAPK1, MAPK3, MKNK1, PPP2CA, PPP2CB, PPP2R1A, PTPN11, RPS27A, SPRY2, SRC, UBA52, UBB, UBC
